PMC4070589-NIHMS573166-supplement-1.pdf-106-SPEN SPEN
Homo sapiens, Enrichr library Rummagene transcription factors

Study: PMC4070589
Set type: gene sets mined from supplementary tables of open-access papers
Resource: https://rummagene.com/

Genes (46):
- ADGRV1 (adhesion G protein-coupled receptor V1)
- AKAP6 (A-kinase anchoring protein 6)
- AKAP9 (A-kinase anchoring protein 9)
- ARPP21 (cAMP regulated phosphoprotein 21)
- BMPR1A (bone morphogenetic protein receptor type 1A)
- BRCA2 (BRCA2 DNA repair associated)
- CDH1 (cadherin 1)
- CDH10 (cadherin 10)
- CDH23 (cadherin related 23)
- CDK5RAP2 (CDK5 regulatory subunit associated protein 2)
- CHD2 (chromodomain helicase DNA binding protein 2)
- CIC (capicua transcriptional repressor)
- COL22A1 (collagen type XXII alpha 1 chain)
- DISP2 (dispatched RND transporter family member 2)
- DNAH7 (dynein axonemal heavy chain 7)
- DSP (desmoplakin)
- EGFR (epidermal growth factor receptor)
- EP300 (EP300 lysine acetyltransferase)
- FANCA (FA complementation group A)
- FMOD (fibromodulin)
- GDPD4 (glycerophosphodiester phosphodiesterase domain containing 4)
- HECTD1 (HECT domain E3 ubiquitin protein ligase 1)
- HYDIN (HYDIN axonemal central pair apparatus protein)
- IKZF2 (IKAROS family zinc finger 2)
- KCNT2 (potassium sodium-activated channel subfamily T member 2)
- KIT (KIT proto-oncogene, receptor tyrosine kinase)
- LCT (lactase)
- LRP1B (LDL receptor related protein 1B)
- LRRK2 (leucine rich repeat kinase 2)
- MAP3K13 (mitogen-activated protein kinase kinase kinase 13)
- MGAT4C (MGAT4 family member C)
- MUC4 (mucin 4, cell surface associated)
- MYH4 (myosin heavy chain 4)
- NELL1 (neural EGFL like 1)
- NF1 (neurofibromin 1)
- OR4D11 (olfactory receptor family 4 subfamily D member 11)
- PDE6C (phosphodiesterase 6C)
- PRKD1 (protein kinase D1)
- SLCO1C1 (solute carrier organic anion transporter family member 1C1)
- SPHKAP (SPHK1 interactor, AKAP domain containing)
- TNN (tenascin N)
- TPR (translocated promoter region, nuclear basket protein)
- TTN (titin)
- USP24 (ubiquitin specific peptidase 24)
- YME1L1 (YME1 like 1 ATPase)
- ZFHX3 (zinc finger homeobox 3)
